Childhood B Acute Lymphoblastic Leukemia
Homo sapiens, DisGeNET, all sources

UMLS: C0279584
Class: Neoplastic Process

Score 0.1 to 0.3 (2):
- RUNX1 (RUNX family transcription factor 1)
- ETV6 (ETS variant transcription factor 6)

Score below 0.1, mostly text-mined (97):
- KMT2A (lysine methyltransferase 2A)
- CD19 (CD19 molecule)
- MME (membrane metalloendopeptidase)
- ABL1 (ABL proto-oncogene 1, non-receptor tyrosine kinase)
- BCR (BCR activator of RhoGEF and GTPase)
- CD6 (CD6 molecule)
- IKZF1 (IKAROS family zinc finger 1)
- CD22 (CD22 molecule)
- IL2 (interleukin 2)
- PAX5 (paired box 5)
- PDGFRB (platelet derived growth factor receptor beta)
- RAG1 (recombination activating 1)
- S100A8 (S100 calcium binding protein A8)
- BCL2 (BCL2 apoptosis regulator)
- CD80 (CD80 molecule)
- CD86 (CD86 molecule)
- CD34 (CD34 molecule)
- CD38 (CD38 molecule)
- CDK4 (cyclin dependent kinase 4)
- CDK6 (cyclin dependent kinase 6)
- CDKN2A (cyclin dependent kinase inhibitor 2A)
- CEBPA (CCAAT enhancer binding protein alpha)
- CEBPE (CCAAT enhancer binding protein epsilon)
- CES1 (carboxylesterase 1)
- CCN2 (cellular communication network factor 2)
- CTLA4 (cytotoxic T-lymphocyte associated protein 4)
- DHFR (dihydrofolate reductase)
- ATN1 (atrophin 1)
- EIF4G2 (eukaryotic translation initiation factor 4 gamma 2)
- CTTN (cortactin)
- EPOR (erythropoietin receptor)
- FCN2 (ficolin 2)
- MTOR (mechanistic target of rapamycin kinase)
- FUT4 (fucosyltransferase 4)
- GEM (GTP binding protein overexpressed in skeletal muscle)
- HLF (HLF transcription factor, PAR bZIP family member)
- HMGB1 (high mobility group box 1)
- HOXA@ (homeobox A cluster)
- IGH (immunoglobulin heavy locus)
- JCHAIN (joining chain of multimeric IgA and IgM)
- IL2RA (interleukin 2 receptor subunit alpha)
- IL3RA (interleukin 3 receptor subunit alpha)
- ISG20 (interferon stimulated exonuclease gene 20)
- JAK2 (Janus kinase 2)
- KIR3DL1 (killer cell immunoglobulin like receptor, three Ig domains and long cytoplasmic tail 1)
- LAG3 (lymphocyte activating 3)
- LIPA (lipase A, lysosomal acid type)
- SMAD3 (SMAD family member 3)
- MBL2 (mannose binding lectin 2)
- MMP9 (matrix metallopeptidase 9)
- MYC (MYC proto-oncogene, bHLH transcription factor)
- ROR1 (ROR family WNT receptor 1)
- PBX1 (PBX homeobox 1)
- PIK3CA (phosphatidylinositol-4,5-bisphosphate 3-kinase catalytic subunit alpha)
- PIK3CB (phosphatidylinositol-4,5-bisphosphate 3-kinase catalytic subunit beta)
- PIK3CD (phosphatidylinositol-4,5-bisphosphate 3-kinase catalytic subunit delta)
- PIK3CG (phosphatidylinositol-4,5-bisphosphate 3-kinase catalytic subunit gamma)
- PSMD2 (proteasome 26S subunit ubiquitin receptor, non-ATPase 2)
- RAB5C (RAB5C, member RAS oncogene family)
- ATXN1 (ataxin 1)
- CXCL12 (C-X-C motif chemokine ligand 12)
- SET (SET nuclear proto-oncogene)
- SLC2A5 (solute carrier family 2 member 5)
- SLCO1A2 (solute carrier organic anion transporter family member 1A2)
- SPTBN1 (spectrin beta, non-erythrocytic 1)
- TRBV20OR9-2 (T cell receptor beta variable 20/OR9-2 (non-functional))
- TP73 (tumor protein p73)
- VCP (valosin containing protein)
- RNF217-AS1 (RNF217 antisense RNA 1)
- PROM1 (prominin 1)
- CFDP1 (chromatin remodeling protein CFDP1)
- IGF2BP1 (insulin like growth factor 2 mRNA binding protein 1)
- IGF2BP3 (insulin like growth factor 2 mRNA binding protein 3)
- MAPRE1 (microtubule associated protein RP/EB family member 1)
- IL37 (interleukin 37)
- IGHV3OR16-7 (immunoglobulin heavy variable 3/OR16-7 (pseudogene))
- IGHV3-69-1 (immunoglobulin heavy variable 3-69-1 (pseudogene))
- GEMIN4 (gem nuclear organelle associated protein 4)
- FOXP3 (forkhead box P3)
- IL23A (interleukin 23 subunit alpha)
- IL17D (interleukin 17D)
- MYDGF (myeloid derived growth factor)
- ZNF695 (zinc finger protein 695)
- AICDA (activation induced cytidine deaminase)
- CRLF2 (cytokine receptor like factor 2)
- IRX3 (iroquois homeobox 3)
- ARHGAP24 (Rho GTPase activating protein 24)
- ARID5B (AT-rich interaction domain 5B)
- TNFRSF13C (TNF receptor superfamily member 13C)
- RNF217 (ring finger protein 217)
- IL27 (interleukin 27)
- P2RY8 (P2Y receptor family member 8)
- CASC15 (cancer susceptibility 15)
- MIR21 (microRNA 21)
- CDK6-AS1 (CDK6 antisense RNA 1)
- LOC102723407 (immunoglobulin heavy variable 4-38-2-like)
- LOC102724971 (putative V-set and immunoglobulin domain-containing-like protein IGHV4OR15-8)
